# polysaccharide metabolic process (GO:0005976)

Organism: Homo sapiens
Source: miEAA, GO Annotations indirect mature

microRNAs (45):
hsa-miR-1273h-5p, hsa-miR-149-3p, hsa-miR-1827, hsa-miR-1910-3p, hsa-miR-2467-3p, hsa-miR-25-3p, hsa-miR-26b-5p, hsa-miR-30b-3p, hsa-miR-3192-5p, hsa-miR-32-5p, hsa-miR-3612, hsa-miR-363-3p, hsa-miR-367-3p, hsa-miR-3689a-3p, hsa-miR-3689b-3p, hsa-miR-3689c, hsa-miR-377-5p, hsa-miR-4257, hsa-miR-4325, hsa-miR-4537, hsa-miR-455-3p, hsa-miR-4728-5p, hsa-miR-490-3p, hsa-miR-508-5p, hsa-miR-6086,
hsa-miR-6499-3p, hsa-miR-650, hsa-miR-6511a-5p, hsa-miR-6512-3p, hsa-miR-6516-5p, hsa-miR-652-3p, hsa-miR-6720-5p, hsa-miR-6779-5p, hsa-miR-6780a-5p, hsa-miR-6785-5p, hsa-miR-6789-3p, hsa-miR-6799-5p, hsa-miR-6849-3p, hsa-miR-6883-5p, hsa-miR-7106-5p, hsa-miR-766-3p, hsa-miR-7703, hsa-miR-7851-3p, hsa-miR-92a-3p, hsa-miR-92b-3p
